# MP:0010263 total cataracts

Organism: Mus musculus
Source: Enrichr library MGI Mammalian Phenotype 2017
Set type: genes associated with a phenotype

Genes (11):
- Col4a1 (collagen, type IV, alpha 1)
- Col4a2 (collagen, type IV, alpha 2)
- Cryba1 (crystallin, beta A1)
- Cryba2 (crystallin, beta A2)
- Crybb2 (crystallin, beta B2)
- Cryga (crystallin, gamma A)
- Crygd (crystallin, gamma D)
- Cryge (crystallin, gamma E)
- Gja8 (gap junction protein, alpha 8)
- Mip (major intrinsic protein of lens fiber)
- Nhs (NHS actin remodeling regulator)
